Pongo abelii: curated Gene Ontology annotations (part 14 of 20)
Source: UniProt-GOA
Evidence codes: IC inferred by curator; IDA direct assay; ISS sequence or structural similarity; NAS non-traceable author statement; ND no data

mitochondrial matrix (cellular component, GO:0005759)
- HSPD1: located in, ISS
- NDUFA9: located in, ISS
- DLD: located in, ISS
- ETFA: located in, ISS
- AK4: located in, ISS
- PTCD1: located in, ISS
- SIRT5: located in, ISS
- PPM1K (Protein phosphatase Mn(2+)-dependent 1K): located in, ISS
- OGDHL: located in, ISS
- HMGCL: located in, ISS
- MDH2: located in, ISS
- PDHB: located in, ISS
- PMPCA: located in, ISS
- ACSS3 (Acyl-CoA synthetase short-chain family member 3, mitochondrial): located in, ISS
- ACADS (Short-chain specific acyl-CoA dehydrogenase, mitochondrial): located in, ISS
- IVD: located in, ISS
- PMPCB (Mitochondrial-processing peptidase subunit beta): located in, ISS
- BLOC1S1: located in, ISS
- ALDH18A1: located in, ISS
- YWHAG: located in, ISS
- PGK1: located in, ISS
- ACSM3 (Acyl-coenzyme A synthetase ACSM3, mitochondrial): located in, ISS
- MMUT: located in, ISS
- MRPL44: located in, ISS
- FLAD1 (Bifunctional FAD diphosphatase/FAD synthase): located in, ISS
- MTG2: located in, ISS
- METTL15 (12S rRNA N(4)-cytidine methyltransferase METTL15): located in, ISS
- TRMT2B (tRNA (uracil-5-)-methyltransferase homolog B): located in, ISS
- FASTKD2: located in, ISS
- AK3 (GTP:AMP phosphotransferase AK3, mitochondrial): located in, ISS
- PITRM1: located in, ISS
- PDHA1: located in, ISS
- PNPT1: located in, ISS
- CLPX: located in, ISS
- NDUFA10 (NADH dehydrogenase [ubiquinone] 1 alpha subcomplex subunit 10, mitochondrial): located in, ISS
- PYROXD2: located in, ISS
- ETFB: located in, ISS
- GRPEL2 (GrpE protein homolog 2, mitochondrial): located in, ISS
- HSPA9: located in, ISS

mitochondrial membrane (cellular component, GO:0031966)
- CANX: located in, ISS
- RHBDD1: located in, ISS
- SFXN3: located in, ISS
- SLC30A9: located in, ISS
- SLC25A19: located in, ISS
- TMX2: located in, ISS
- SLC25A44: located in, ISS
- OGDH: located in, ISS
- SLC9B2: located in, ISS
- AGK: located in, ISS
- SLC39A9: located in, ISS
- ATG9A: located in, ISS
- SORD: located in, ISS
- FAM162A: located in, ISS
- TMCO1: located in, ISS
- PLAAT3: located in, ISS
- DEGS1: located in, ISS
- NGRN: located in, ISS
- RAB7A: located in, ISS
- RARS2 (Probable arginine--tRNA ligase, mitochondrial): located in, ISS

mitochondrial nucleoid (cellular component, GO:0042645)
- SSBP1: located in, ISS
- MTERF2 (Transcription termination factor 2, mitochondrial): located in, ISS
- DHX30: located in, ISS
- FASTKD5: located in, ISS
- FASTKD2: located in, ISS

mitochondrial outer membrane (cellular component, GO:0005741)
- ARMC1: located in, ISS
- VDAC3: located in, ISS
- PGRMC1: located in, ISS
- MFF: located in, ISS
- MTCH2: located in, ISS; is active in, ISS
- RNF185: located in, ISS
- MIEF2: located in, ISS
- RSAD2: located in, ISS
- SLC44A2: located in, ISS
- MAOA (Amine oxidase [flavin-containing] A): located in, ISS
- CYB5B (Cytochrome b5 type B): located in, ISS
- MAPKAP1: located in, ISS; is active in, ISS
- MIEF1: located in, ISS
- Mtfr1l (Mitochondrial fission regulator 1-like): located in, ISS
- ARMCX3: located in, ISS
- DKFZp459G151: located in, ISS
- ARMCX1 (Armadillo repeat-containing X-linked protein 1): located in, ISS
- RMDN3: located in, ISS
- HK1: located in, ISS

mitochondrial outer membrane translocase complex (cellular component, GO:0005742)
- TOMM5: part of, ISS

mitochondrial permeability transition pore complex (cellular component, GO:0005757)
- SLC25A5: part of, ISS

mitochondrial prohibitin complex (cellular component, GO:0035632)
- PHB2: part of, ISS

mitochondrial ribosome (cellular component, GO:0005761)
- MTG2: located in, ISS
- MRPL49: located in, ISS

mitochondrial small ribosomal subunit (cellular component, GO:0005763)
- MRPS10 (Small ribosomal subunit protein uS10m): part of, ISS
- MRPS16 (Small ribosomal subunit protein bS16m): part of, ISS
- MRPS12 (Small ribosomal subunit protein uS12m): part of, ISS
- MRPS5 (Small ribosomal subunit protein uS5m): part of, ISS

mitochondrion (cellular component, GO:0005739)
- DKFZp459B1627: located in, ISS
- ZFYVE1: located in, ISS
- GARS1: located in, ISS
- DLD: located in, ISS
- MT-CO2: located in, ISS
- BECN1: located in, ISS
- TARDBP: located in, ISS
- ARMC1: located in, ISS
- PYCR1: located in, ISS
- NDUFS1: located in, ISS
- ABHD10: located in, ISS
- MRPL42: located in, ISS
- LYRM2: located in, ISS
- SSBP1: located in, ISS
- NDUFS5: located in, ISS
- SIRT5: located in, ISS
- NFS1: located in, ISS
- MRPS10: located in, ISS
- HSDL1 (Inactive hydroxysteroid dehydrogenase-like protein 1): located in, ISS
- MRPL53: located in, ISS
- EIF2S1: located in, ISS; is active in, ISS
- PISD: located in, ISS
- NDUFAF5: located in, ISS
- LTAP1: located in, ISS
- CNP: located in, ISS
- MDH2: located in, ISS
- MRPL17: located in, ISS
- TAX1BP1: located in, ISS
- SFXN3: located in, ISS
- ADHFE1: located in, ISS
- KANSL2: located in, ISS
- ACOT13 (Acyl-coenzyme A thioesterase 13): located in, ISS
- MIMS1: located in, ISS
- DHX30: located in, ISS
- MRPL16: located in, ISS
- ACP6: located in, ISS
- MRPL46: located in, ISS
- SLC25A19: located in, ISS
- PSEN1: located in, ISS
- ALDH2: located in, ISS
- SLC25A12: located in, ISS
- MIEF2: located in, ISS
- ALDH18A1: located in, ISS
- NDUFS8: located in, ISS
- MRPL50: located in, ISS
- HSDL2 (Hydroxysteroid dehydrogenase-like protein 2): located in, ISS
- SLC25A44: located in, ISS
- OGDH: located in, ISS
- NR3C1: located in, ISS
- RSAD2: located in, ISS
- WWOX: located in, ISS
- PDP1 ([Pyruvate dehydrogenase [acetyl-transferring]]-phosphatase 1, mitochondrial): located in, ISS
- TSC22D1: located in, ISS
- MRPS16: located in, ISS
- PYCR2: located in, ISS
- XPNPEP3: located in, ISS
- GSTP1: located in, ISS
- BCAT2: located in, ISS
- RMND1: located in, ISS
- PTCD3: located in, ISS
- ACADSB: located in, ISS
- SLC39A9: located in, ISS
- FASTKD5: located in, ISS PMID:20869947
- DIABLO: located in, ISS
- ATG9A: located in, ISS
- ACSM3: located in, ISS
- MMUT: located in, ISS
- CLIC4: located in, ISS
- MRPL44: located in, ISS
- FAHD1: located in, ISS
- HSPA5: located in, ISS
- TCHP: located in, ISS
- TMEM126A: located in, ISS
- KLC3: located in, ISS
- NDUFA8: located in, ISS
- MIEF1: located in, ISS
- TFB1M: located in, ISS
- CSKMT: located in, ISS
- CDK1: located in, ISS
- NRDC: located in, ISS
- PRDX3: located in, ISS
- PTCD2: located in, ISS
- DHTKD1: located in, ISS
- PLAAT3: located in, ISS
- ACAA2: located in, ISS
- ISCA2 (Iron-sulfur cluster assembly 2 homolog, mitochondrial): located in, ISS
- SMAD5: located in, ISS
- GOT2: located in, ISS
- SDHA: located in, ISS
- TRMT2B: is active in, ISS
- MRPS12: located in, ISS
- MRPS5: located in, ISS
- FASTKD2: located in, ISS; located in, ISS PMID:20869947
- DDX1: located in, ISS
- AGXT2 (Alanine--glyoxylate aminotransferase 2, mitochondrial): located in, ISS
- BOLA1 (BolA-like protein 1): located in, ISS
- SDHAF2: located in, ISS
- MRPL19: located in, ISS
- ARMCX1: located in, ISS
- DMAC2L: located in, ISS
- SLC35F6: located in, ISS
- QTRT2: located in, ISS
- BCO2: located in, ISS
- MTFR1: located in, ISS
- RAB7A: located in, ISS
- MRPL38 (Large ribosomal subunit protein mL38): located in, ISS
- MAOB (Amine oxidase [flavin-containing] B): located in, ISS
- PNPT1: located in, ISS
- S100A1: located in, ISS
- RTL10: located in, ISS PMID:23055042
- CLPX: located in, ISS
- ABCB8: located in, ISS
- MRPL49: located in, ISS
- GLYAT: located in, ISS
- ATP5IF1: located in, ISS
- DNM1L: located in, ISS
- MRPL22: located in, ISS
- HSPA9: located in, ISS
- MRS2: located in, ISS
- HARS2 (Histidine--tRNA ligase, mitochondrial): located in, ISS

mitotic spindle (cellular component, GO:0072686)
- LSM14A: located in, ISS
- PKP4: located in, ISS
- RTRAF: located in, ISS
- CDK1: located in, ISS
- SIRT2: located in, ISS

mitotic spindle astral microtubule end (cellular component, GO:1905721)
- MISP: colocalizes with, ISS

mitotic spindle microtubule (cellular component, GO:1990498)
- HAUS2: located in, ISS

mitotic spindle pole (cellular component, GO:0097431)
- IK: colocalizes with, ISS
- RAE1: located in, ISS
- MAPRE1: is active in, ISS
- YPEL5: located in, ISS

molybdopterin synthase complex (cellular component, GO:1990140)
- MOCS2: part of, ISS

motile cilium (cellular component, GO:0031514)
- CFAP251: located in, ISS
- SORD: located in, ISS
- ANXA1: located in, ISS

multi-pass translocon complex (cellular component, GO:0160064)
- CCDC47: part of, ISS
- TMCO1: part of, ISS

multimeric ribonuclease P complex (cellular component, GO:0030681)
- POP4: part of, ISS
- RPP14: part of, ISS

multivesicular body (cellular component, GO:0005771)
- ECPAS: located in, ISS

myelin sheath (cellular component, GO:0043209)
- SIRT2: located in, ISS
- PRXL2B: located in, ISS (part of oligodendrocyte) PMID:18006499

neuron projection (cellular component, GO:0043005)
- IQGAP1: located in, ISS
- FGF13: located in, ISS
- CXADR: located in, ISS
- GPM6A: located in, ISS
- VAMP7: located in, ISS
- MAP7D2: located in, ISS
- PSEN1: located in, ISS
- SLC30A3: located in, ISS
- FMR1: located in, ISS
- SMN1: located in, ISS
- PICK1: located in, ISS

neuron projection terminus (cellular component, GO:0044306)
- MME: located in, ISS

neuronal cell body (cellular component, GO:0043025)
- GPM6A: located in, ISS
- ELOVL5: located in, ISS
- SLC38A7: located in, ISS
- HPN: located in, ISS

neuronal ribonucleoprotein granule (cellular component, GO:0071598)
- FMR1: is active in, ISS; located in, ISS

non-motile cilium (cellular component, GO:0097730)
- KIF3A: is active in, ISS

nonhomologous end joining complex (cellular component, GO:0070419)
- DCLRE1C (Protein artemis): part of, ISS
- LIG4: part of, ISS

nuclear body (cellular component, GO:0016604)
- DAZAP2: located in, ISS
- DHX9: located in, ISS

nuclear chromosome (cellular component, GO:0000228)
- IK: colocalizes with, ISS

nuclear envelope (cellular component, GO:0005635)
- NAPEPLD: located in, ISS
- NUP93: located in, ISS
- ROGDI (Protein rogdi homolog): located in, ISS
- ZC3HC1 (Zinc finger C3HC-type protein 1): located in, ISS
- AGPAT3: located in, ISS
- CBX3: located in, ISS
- PLAAT3: located in, ISS
- NEMP1: located in, ISS
- BANF1: located in, ISS
- BROX: located in, ISS
- CHMP7: located in, ISS
- PLA2G4A: located in, ISS
- RAN: located in, ISS
- IST1: located in, ISS

nuclear inclusion body (cellular component, GO:0042405)
- NBN: located in, ISS

nuclear inner membrane (cellular component, GO:0005637)
- TMEM43: located in, ISS
- NUTF2: located in, ISS
- NEMP1: located in, ISS
- LBR: located in, ISS
- RNF13: located in, ISS

nuclear lamina (cellular component, GO:0005652)
- SUV39H1: located in, ISS

nuclear matrix (cellular component, GO:0016363)
- SNW1: located in, ISS
- MAEA: located in, ISS
- PHB2: located in, ISS
- SRPK1: located in, ISS

nuclear membrane (cellular component, GO:0031965)
- CCND1: located in, ISS
- VAPA: located in, ISS
- NUP93: located in, ISS
- LYPLA1: located in, ISS
- NUP42 (Nucleoporin NUP42): located in, ISS
- DNAJB14: located in, ISS
- SUMO1: located in, ISS
- CNEP1R1: located in, ISS
- SEPHS1: located in, ISS
- AQP1: located in, ISS
- NUTF2: located in, ISS
- TMEM168 (Transmembrane protein 168): located in, ISS
- BROX: located in, ISS
- SENP2: located in, ISS
- HPN: colocalizes with, ISS

nuclear origin of replication recognition complex (cellular component, GO:0005664)
- ORC4: part of, ISS

nuclear outer membrane (cellular component, GO:0005640)
- NUTF2: located in, ISS

nuclear periphery (cellular component, GO:0034399)
- NUP93: located in, ISS

nuclear pore (cellular component, GO:0005643)
- NUP93: part of, ISS

nuclear pore outer ring (cellular component, GO:0031080)
- SEH1L: part of, ISS

nuclear speck (cellular component, GO:0016607)
- DDX5: located in, ISS
- SRP54: located in, ISS
- DDX46: located in, ISS
- TARDBP: located in, ISS
- PRP4K: located in, ISS
- NONO: located in, ISS
- CWC22: located in, ISS
- SART3: located in, ISS
- NXF1: located in, ISS
- MEF2C: located in, ISS
- ABITRAM: located in, ISS
- NR3C1: located in, ISS
- SUMO1: located in, ISS
- CCNL1 (Cyclin-L1): located in, ISS
- CPSF6: located in, ISS
- SRSF1: located in, ISS
- SARNP: located in, ISS
- DAZAP2: located in, ISS
- SAP18: located in, ISS
- PRPF6: located in, ISS
- FTO: located in, ISS
- SMNDC1 (Survival of motor neuron-related-splicing factor 30): located in, ISS
- EAF1 (ELL-associated factor 1): located in, ISS
- ZC3H11A: located in, ISS
- PRPF4: located in, ISS
- SRPK1: located in, ISS
- PATL1: located in, ISS
- SPOP: located in, ISS
- TOE1: located in, ISS

nuclear stress granule (cellular component, GO:0097165)
- SUMO1: located in, ISS
- EIF4A1: located in, ISS
- DHX9: located in, ISS

nucleolus (cellular component, GO:0005730)
- SPIN1: located in, ISS
- EEF1A1: located in, ISS
- DDX5: located in, ISS
- WDR55: located in, ISS
- AEN: located in, ISS
- CCDC86: located in, ISS
- LOC100450433: NOT located in, ISS
- SBDS: located in, ISS
- JMJD6: located in, ISS
- PRKRIP1 (PRKR-interacting protein 1): located in, ISS
- DCAF13: located in, ISS
- TRMT1L (tRNA (guanine(27)-N(2))-dimethyltransferase): is active in, ISS
- RPL11: located in, ISS
- RPF1 (Ribosome production factor 1): located in, ISS
- XRN2: located in, ISS
- RPP14: located in, ISS
- WDR12: located in, ISS
- DKFZp459B1739 (U3 small nucleolar RNA-associated protein 4 homolog): located in, ISS
- KAT5: located in, ISS
- ILF2: located in, ISS
- FMR1: located in, ISS
- RSL1D1: located in, ISS
- NOL11: located in, ISS
- DKFZp459D206: located in, ISS
- RRP7A: located in, ISS
- PLK4: located in, ISS
- TSR1 (Pre-rRNA-processing protein TSR1 homolog): located in, ISS
- UTP15: located in, ISS

nucleoplasm (cellular component, GO:0005654)
- NAPEPLD: located in, ISS
- RTCA (RNA 3'-terminal phosphate cyclase): located in, ISS
- SART3: located in, ISS
- AEN: located in, ISS
- IK: located in, ISS
- JMJD6: located in, ISS
- RPL11: located in, ISS
- HNRNPH2 (Heterogeneous nuclear ribonucleoprotein H2): located in, ISS
- ZCCHC8: located in, ISS
- CPSF6: located in, ISS
- SRSF1: located in, ISS
- WDR12: located in, ISS
- NUTF2: located in, ISS
- FMR1: located in, ISS
- MAEA: located in, ISS
- SRRT: located in, ISS
- SMN1: located in, ISS
- SRPK1: located in, ISS
- DHX9: located in, ISS

nucleosome (cellular component, GO:0000786)
- GLYR1: part of, ISS

nucleotide-activated protein kinase complex (cellular component, GO:0031588)
- SESN2: colocalizes with, ISS
- PRKAA1: part of, ISS

nucleus (cellular component, GO:0005634)
- TOR1AIP1: located in, ISS
- RBM14: located in, ISS
- SPIN1: located in, ISS
- PROX1 (Prospero domain-containing protein): located in, ISS
- SNW1: located in, ISS
- EEF1A1: located in, ISS
- ZRANB2 (Zinc finger Ran-binding domain-containing protein 2): located in, ISS
- ASB7: located in, ISS
- DDX5: located in, ISS
- FGF13: located in, ISS
- RAB28: located in, ISS
- NAP1L1: located in, ISS
- RNF2: located in, ISS; is active in, ISS
- DLD: located in, ISS
- ASPA: located in, ISS
- DDX6: located in, ISS
- SRP54: located in, ISS
- STEEP1: located in, ISS
- LUC7L3: located in, ISS
- CIPC: located in, ISS
- ORC4: located in, ISS
- KEAP1: located in, ISS
- TRNAU1AP: located in, ISS
- CTC1: located in, ISS
- TARDBP: located in, ISS
- Q5RCS7 (Histone H4): located in, ISS
- NAP1L3 (Nucleosome assembly protein 1-like 3): located in, ISS
- POLR2E: located in, ISS
- NBN: located in, ISS
- MCM3: located in, ISS
- SQSTM1: located in, ISS
- CCND1: located in, ISS
- MKKS: located in, ISS
- METTL14: located in, ISS
- CLNS1A: located in, ISS
- NMD3: located in, ISS
- ARK2N (Protein ARK2N): located in, ISS
- NFS1: located in, ISS
- WDR77: located in, ISS
- ZBTB48: located in, ISS
- RPAP2: located in, ISS
- SRBD1: located in, ISS
- POLR2F: located in, ISS
- TPX2: located in, ISS
- DKFZp459F079: located in, ISS
- HINT3: located in, ISS
- UBP5: located in, ISS
- MEF2A: located in, ISS
- CUL2 (Cullin-2): located in, ISS
- LSM8: located in, ISS
- EIF5A2: located in, ISS
- ABHD14B: located in, ISS
- RBBP4: located in, ISS
- GTF2B: located in, ISS
- TTLL5: located in, ISS
- ZNF512: located in, ISS
- RPS3: located in, ISS
- NELFCD (Negative elongation factor D): located in, ISS
- RNF40: located in, ISS
- CXADR: located in, ISS
- RTEL1: located in, ISS
- PRMT5: located in, ISS
- PPARGC1A: located in, ISS
- SAXO6: located in, ISS
- PRKCI: located in, ISS
- AMMECR1 (Nuclear protein AMMECR1): located in, ISS
- HNRNPK: located in, ISS
- PRP4K: located in, ISS
- BRCC3: located in, ISS
- SENP1: located in, ISS
- HDAC3: located in, ISS
- CIRBP: located in, ISS
- RNF8: located in, ISS
- NFE2L1: located in, ISS PMID:24448410; located in, ISS PMID:29149604; located in, ISS
- NONO: located in, ISS
- ILK: located in, ISS
- NOX4: located in, ISS
- CWC22: located in, ISS
- AKR1C3: located in, ISS
- BHMT (Betaine--homocysteine S-methyltransferase 1): located in, ISS
- NME1: located in, ISS
- RBM22: located in, ISS
- SART3: located in, ISS
- NXF1: located in, ISS
- HDAC1: located in, ISS
- ACTR3: located in, ISS
- BABAM2: located in, ISS
- MARCHF7: located in, ISS
- RGN: located in, ISS
- BCAS2: located in, ISS
- ACTB: located in, ISS
- WDR48: located in, ISS
- AZIN1: located in, ISS
- PRDM10: located in, ISS; is active in, ISS
- ZFP1 (Zinc finger protein 1 homolog): located in, ISS
- SAFB (Scaffold attachment factor B1): located in, ISS
- PARN: located in, ISS
- ANAPC16: located in, ISS
- CSNK1D: located in, ISS
- ZC3HC1: located in, ISS
- UBE2L3: located in, ISS
- MEF2C: located in, ISS
- CSTF2: located in, ISS
- CREB3L2: located in, ISS
- SMAD2: located in, ISS
- SH3BGRL3: located in, ISS
- AARS1: is active in, ISS
- KANSL2: located in, ISS
- ACOT13: located in, ISS
- CCDC86: located in, ISS
- SLC30A9: located in, ISS
- SNRNP40 (U5 small nuclear ribonucleoprotein 40 kDa protein): located in, ISS
- TRAPPC2: located in, ISS
- GPBP1 (Vasculin): located in, ISS
- TFCP2L1 (Transcription factor CP2-like protein 1): located in, ISS
- ANAPC5: located in, ISS
- ARPC2: located in, ISS
- COPS4: located in, ISS
- PPIE: located in, ISS
- ITGB1BP1: located in, ISS
- ABITRAM: located in, ISS
- PYROXD1: located in, ISS
- IK: located in, ISS
- CAND1: located in, ISS
- ZNF24: located in, ISS
- TRIM35: located in, ISS
- GLYR1: located in, ISS
- CPEB1: located in, ISS
- CHP1: located in, ISS
- CUL5: located in, ISS
- ZNF346 (Zinc finger protein 346): located in, ISS
- RAD1 (Cell cycle checkpoint protein RAD1): located in, ISS
- FBXL5: located in, ISS
- LOC100450433: located in, ISS
- NR4A2: located in, ISS
- PPP4R2: located in, ISS
- CWC27: located in, ISS
- JMJD6: located in, ISS
- PRKRIP1: located in, ISS
- RFX2: located in, ISS
- DDX42: located in, ISS
- ZNF438: located in, ISS
- NAA50: located in, ISS
- RPS6KA5: located in, ISS
- NRBF2: located in, ISS
- CRADD: located in, ISS
- SDE2: located in, ISS
- TAF13 (Transcription initiation factor TFIID subunit 13): located in, ISS
- TRMT1L: is active in, ISS
- TRIM5: located in, ISS
- CDADC1: located in, ISS
- DUSP3: located in, ISS
- EID1: located in, ISS
- EEF2: located in, ISS
- SOX6: located in, ISS
- DUSP18: located in, ISS
- PRPF3: located in, ISS
- ARMC8: located in, ISS
- CCAR2: located in, ISS
- IKZF5 (Zinc finger protein Pegasus): located in, ISS
- HTATSF1: located in, ISS
- WDR37: located in, ISS
- NUDT21: located in, ISS
- Q5RE95 (WD repeat-containing protein 5B): located in, ISS
- RAE1: located in, ISS
- BTBD10: located in, ISS
- GAPDH: located in, ISS
- ATF7 (Cyclic AMP-dependent transcription factor ATF-7): located in, ISS
- OGDH: located in, ISS
- RPA1: located in, ISS
- PTP4A1: located in, ISS
- USP4: located in, ISS
- INTS3: located in, ISS; is active in, ISS
- PIK3C2A: located in, ISS
- NOB1 (RNA-binding protein NOB1): located in, ISS
- NR3C1: located in, ISS
- PUF60 (Poly(U)-binding-splicing factor PUF60): located in, ISS
- RPRD1A: located in, ISS
- BHLHE40: located in, ISS
- CSTF1 (Cleavage stimulation factor subunit 1): located in, ISS
- SUMO1: located in, ISS
- VXN: located in, ISS
- H1-0: located in, ISS
- RBBP7: located in, ISS
- COPS3: located in, ISS
- WWOX: located in, ISS
- PRKAA1: located in, ISS
- SHOC2: located in, ISS
- HNRNPA2B1: located in, ISS
- SEPHS1: located in, ISS
- DNAJB6: located in, ISS
- TAF7: located in, ISS
- NPM3 (Nucleoplasmin-3): located in, ISS
- REV1: located in, ISS
- CRYAB: located in, ISS
- TSC22D1: located in, ISS
- DHX15: located in, ISS
- CWC15: located in, ISS
- RTRAF: located in, ISS
- NSFL1C: located in, ISS
- DCUN1D3: located in, ISS
- BMAL1: located in, ISS
- ZNF207: located in, ISS
- CPSF6: located in, ISS
- METTL6: located in, ISS
- GNAI1: located in, ISS
- ZHX2: is active in, ISS
- SRSF1: located in, ISS
- DHRS7B: located in, ISS
- HDAC5: located in, ISS
- SHMT1: located in, ISS
- ZNF501: located in, ISS
- ACTN4: located in, ISS
- GSTP1: located in, ISS
- RANBP3: located in, ISS
- DDX23: located in, ISS
- PREPL: located in, ISS
- CFTR: located in, ISS
- RNF34: located in, ISS
- RSRP1: located in, ISS
- RECQL: located in, ISS
- SS18 (Protein SSXT): located in, ISS
- SLC39A9: located in, ISS
- PSMA7: located in, ISS
- DCUN1D5: located in, IDA PMID:29958295; located in, ISS
- MAPKAP1: located in, ISS
- CDK5RAP3: located in, ISS
- RAD17: located in, ISS
- CLIC4: located in, ISS
- BIRC5: located in, ISS
- UBQLN1: located in, ISS
- AQP1: located in, ISS
- CBX3: located in, ISS
- CMTR1: located in, ISS
- DKFZp469C0214 (Zinc finger and BTB domain-containing protein 11): located in, ISS
- ILDR1: located in, ISS
- CNOT9: located in, ISS
- GTF2E1 (General transcription factor IIE subunit 1): located in, ISS
- HNF1B: located in, ISS
- NOL12: located in, ISS
- ANXA1: located in, ISS
- KAT5: located in, ISS
- PARL: located in, ISS
- DAZAP2: located in, ISS
- SUV39H1: located in, ISS
- DNTTIP1: located in, ISS
- STRADA: located in, ISS
- SMC3: located in, ISS
- CDK1: located in, ISS
- RPA2: located in, ISS
- ILF2: located in, ISS
- SAP18: located in, ISS
- FLAD1: located in, ISS
- GINS3: located in, ISS
- PSMB5: located in, ISS
- COPS6: located in, ISS
- KPNA1: located in, ISS
- SIRT2: located in, ISS
- NRF1 (Nuclear respiratory factor 1 NLS/DNA-binding dimerisation domain-containing protein): located in, ISS
- DCP1B: located in, ISS
- STYX: located in, ISS
- FMR1: located in, ISS
- G3BP1: located in, ISS
- FTO: located in, ISS
- PEX19: located in, ISS
- INTS12: located in, ISS
- PRKAA2: located in, ISS
- ARMCX3: located in, ISS
- PSMC2: located in, ISS
- SINHCAF: located in, ISS
- BEX4: located in, ISS
- LBR: located in, ISS
- DHX35: located in, ISS
- CHFR: located in, ISS
- THAP1: located in, ISS
- UBLCP1 (Ubiquitin-like domain-containing CTD phosphatase 1): located in, ISS
- SUPT5H: located in, ISS
- DTX3: located in, ISS
- GRHL1: located in, ISS
- BANF1: located in, ISS
- MOCS2: located in, ISS
- PAX8: located in, ISS
- ACTR6 (Actin-related protein 6): located in, ISS
- ANAPC4: located in, ISS
- HSP90AB1: located in, ISS
- YARS1: located in, ISS; is active in, ISS
- LBH: located in, ISS
- RBM47: located in, ISS
- SND1: located in, ISS
- SMAD5: located in, ISS
- FLCN: located in, ISS
- RHOA: located in, ISS
- CRBN: located in, ISS
- DDX1: located in, ISS
- UFM1: located in, ISS
- MYCBP: located in, ISS
- PDCD5: located in, ISS
- PABPC1: located in, ISS
- BRD7: located in, ISS
- SNCA: located in, ISS
- TSN: located in, ISS
- CLOCK: located in, ISS
- PSMA1: located in, ISS
- NME2: located in, ISS
- DKFZp459N168: located in, ISS
- DKFZp459D206: located in, ISS
- DNAJC27 (DnaJ homolog subfamily C member 27): located in, ISS
- BMI1: located in, ISS
- IL33: located in, ISS
- VEZT (Vezatin): located in, ISS
- KIF22: located in, ISS
- PRPF4: located in, ISS
- ZNF574: located in, ISS
- NUDT5: located in, ISS
- PHB2: located in, ISS
- MRFAP1 (MORF4 family-associated protein 1): located in, ISS
- HINT1: located in, ISS
- SMN1: located in, ISS
- STK38: located in, ISS
- BABAM1: located in, ISS
- CTNNA2: located in, ISS
- ANGEL1: located in, ISS
- DCAF8: located in, ISS
- ID2: located in, ISS
- MT2: located in, ISS
- UFSP2: located in, ISS
- NGRN: located in, ISS
- EFTUD2: located in, ISS
- CSE1L: located in, ISS
- CMTR2: located in, ISS
- ATOSB (Atos homolog protein B): located in, ISS
- SRPK1: located in, ISS
- YPEL5: located in, ISS
- HSPA8: located in, ISS
- SPIN2 (Spindlin-2): located in, ISS
- PRPF38A: located in, ISS
- ECPAS: located in, ISS
- TOX4: located in, ISS
- PDZD7: located in, ISS
- IFI16: located in, ISS
- OGFOD1: located in, ISS
- MLF1: located in, ISS
- PATL1: located in, ISS
- LOXL2: located in, ISS
- MORF4L1: located in, ISS
- DDX24: located in, ISS
- UBA5: located in, ISS
- LIG4: located in, ISS
- CELF2: located in, ISS
- ACTR2: located in, ISS
- GRB2: located in, ISS
- ARL3: located in, ISS
- TAFA2: located in, ISS
- MAPK6: located in, ISS
- MSL3: located in, ISS
- FAM107A (Actin-associated protein FAM107A): located in, ISS
- CXXC5: located in, ISS
- EFCAB6: located in, ISS
- LSM5: located in, ISS
- CNBP: located in, ISS; NOT located in, ISS
- DTWD1: located in, ISS
- INTS11: located in, ISS; is active in, ISS
- DKFZp459C0316: located in, ISS
- UBL4A: located in, ISS
- SPOP: located in, ISS
- PIK3R1: located in, ISS
- SUDS3: located in, ISS
- HNRNPC: located in, ISS
- SARS1: located in, ISS
- USP39: located in, ISS
- SLF2: located in, ISS
- RAMAC: located in, ISS
- CPNE3: located in, ISS
- JAK2: located in, ISS
- MBNL2: located in, ISS
- DHX9: located in, ISS
- ARPC5: located in, ISS
- RBPJ: located in, ISS
- STK36: located in, ISS
- RMDN3: located in, ISS
- DKFZp468I1913: located in, ISS PMID:10898795; located in, ISS PMID:9632807
- TGFB1: located in, ISS
- SERF2: located in, ISS
- HSPB8: located in, ISS
- CARD8: located in, ISS
- SMYD4: located in, ISS
- RORC: located in, ISS
- MTF2: located in, ISS
- RAN: located in, ISS
- Q5RC87 (Splicing factor C9orf78 homolog): located in, ISS
- SF3B3: located in, ISS
- IGF2BP2: located in, ISS
- DPH3: located in, ISS
- DDB1: located in, ISS

oligosaccharyltransferase complex (cellular component, GO:0008250)
- DDOST: part of, ISS
- DAD1: part of, ISS
- STT3A: part of, ISS

omegasome (cellular component, GO:1990462)
- ZFYVE1: located in, ISS

organelle membrane (cellular component, GO:0031090)
- ITM2B: located in, ISS
- VOPP1: located in, ISS

other organism cell membrane (cellular component, GO:0044218)
- C7: is active in, ISS

oxoglutarate dehydrogenase complex (cellular component, GO:0045252)
- DLD: part of, ISS
- OGDH: part of, ISS

pICln-Sm protein complex (cellular component, GO:0034715)
- CLNS1A: part of, ISS

palmitoyltransferase complex (cellular component, GO:0002178)
- ZDHHC9: part of, ISS

paranodal junction (cellular component, GO:0033010)
- SIRT2: located in, ISS

paranode region of axon (cellular component, GO:0033270)
- SIRT2: located in, ISS

paraspeckles (cellular component, GO:0042382)
- NUDT21: located in, ISS
- CPSF6: located in, ISS

pericentric heterochromatin (cellular component, GO:0005721)
- ZNF512: located in, ISS
- CBX3: located in, ISS
- SUV39H1: is active in, ISS

perichromatin fibrils (cellular component, GO:0005726)
- CPSF6: located in, ISS
- DHX9: located in, ISS

perikaryon (cellular component, GO:0043204)
- SHTN1: located in, ISS
- ROGDI: located in, ISS
- SEPTIN4: located in, ISS
- SLC2A3: located in, ISS
- CPNE6: located in, ISS
- RUFY3: located in, ISS
- GAP43: located in, ISS
- KIF5A: located in, ISS
- SIRT2: located in, ISS
- FMR1: located in, ISS
- G3BP1: located in, ISS
- KCNK1: located in, ISS
- SMN1: located in, ISS
- PALS1: located in, ISS

perinuclear region of cytoplasm (cellular component, GO:0048471)
- DKFZp459G1317: located in, ISS
- KCNS1: located in, ISS
- CYFIP2: located in, ISS
- TPD52L2: located in, ISS
- SHTN1: located in, ISS
- ITGB1BP1: located in, ISS
- PKP4: located in, ISS
- FBXL5: located in, ISS
- CUL7: located in, ISS (part of cerebellar granule cell)
- NRBP1: located in, ISS
- CAV2: located in, ISS PMID:18081315
- RTRAF: located in, ISS
- DCUN1D3: located in, ISS
- ATXN10: located in, ISS
- ACTN4: located in, ISS
- SLC39A9: located in, ISS
- SIRT2: located in, ISS
- FMR1: located in, ISS
- EIF4A1: located in, ISS
- ANGEL1: located in, ISS
- RAB10: located in, ISS
- DMTN: located in, ISS

peroxisomal matrix (cellular component, GO:0005782)
- CAT (Catalase): located in, ISS

peroxisomal membrane (cellular component, GO:0005778)
- PEX11B: located in, ISS
- DHRS7B: located in, ISS
- PLAAT3: located in, ISS
- PEX19: located in, ISS
- FAR1: located in, ISS
- HMGCR: located in, ISS

peroxisome (cellular component, GO:0005777)
- PECR (Peroxisomal trans-2-enoyl-CoA reductase): located in, ISS
- HMGCL: located in, ISS
- MFF: located in, ISS
- EHHADH: located in, ISS
- HSDL2: located in, ISS
- IDI1 (Isopentenyl-diphosphate Delta-isomerase 1): located in, ISS
- MGAT4A: located in, ISS
- DECR2 (Peroxisomal 2,4-dienoyl-CoA reductase [(3E)-enoyl-CoA-producing]): located in, ISS
- ACAD11: located in, ISS
- PLAAT3: located in, ISS
- NUDT12: located in, ISS
- AGXT: located in, ISS
- DHRS4: located in, ISS
- ACOX1: located in, ISS

phagocytic vesicle (cellular component, GO:0045335)
- MPEG1: located in, ISS
- VAMP7: located in, ISS PMID:15470500
- RAB14: located in, ISS
- RAB9B (Ras-related protein Rab-9B): located in, ISS
- RAB8B: located in, ISS
- RAB7A: located in, ISS
- RAB11A: located in, ISS
- RAB8A: located in, ISS

phagocytic vesicle membrane (cellular component, GO:0030670)
- MPEG1: is active in, ISS

phagolysosome membrane (cellular component, GO:0061474)
- MPEG1: is active in, ISS

phagophore assembly site (cellular component, GO:0000407)
- ZFYVE1: located in, ISS
- SQSTM1: located in, ISS
- TAX1BP1: located in, ISS
- WDR45B: located in, ISS
- ATG13: located in, ISS

phagophore assembly site membrane (cellular component, GO:0034045)
- RAB33B: located in, ISS
- RAB1B: located in, ISS
- ATG9A: located in, ISS
- ATG5: located in, ISS
- ATG16L1: located in, ISS

phenylalanine-tRNA ligase complex (cellular component, GO:0009328)
- FARSB: part of, ISS
- FARSA: part of, ISS

phosphatidylinositol 3-kinase complex, class III (cellular component, GO:0035032)
- BECN1: part of, ISS
- PIK3R4: part of, ISS

phospholipid-translocating ATPase complex (cellular component, GO:1990531)
- TMEM30A: part of, ISS

photoreceptor connecting cilium (cellular component, GO:0032391)
- TBCC: located in, ISS
- ARL3: located in, ISS
